GO term: high-affinity potassium ion transmembrane transporter activity
Species: Saccharomyces cerevisiae S288C
Database: Gene Ontology annotations
Description: Enables the transfer of potassium ions from one side of a membrane to the other. In high-affinity transport the transporter is able to bind the solute even if it is only present at very low concentrations.
Identifier: GO:0140107
Parent terms: is a potassium ion transmembrane transporter activity
Aspect: molecular function
Evidence codes: IBA biological aspect of ancestor

Genes annotated directly (2):
- TRK1 (Trk1p): enables, IBA
- TRK2 (Trk2p): enables, IBA
